GO term: choline transport
Species: Arabidopsis thaliana
Database: Gene Ontology annotations
Description: The directed movement of choline into, out of or within a cell, or between cells, by means of some agent such as a transporter or pore. Choline (2-hydroxyethyltrimethylammonium) is an amino alcohol that occurs widely in living organisms as a constituent of certain types of phospholipids and in the neurotransmitter acetylcholine.
Identifier: GO:0015871
Parent terms: is a nitrogen compound transport
Aspect: biological process
Evidence codes: IDA direct assay; IMP mutant phenotype

Genes annotated directly (1):
- AT3G15380 (Plasma-membrane choline transporter family protein): acts upstream of or within, IDA PMID:25008948 | involved in, IMP PMID:27743414
